Kidney-L2-Vascular Smooth Muscle / Pericyte
Homo sapiens, Enrichr library Azimuth 2023

Set type: marker genes of a cell type
Resource: https://azimuth.hubmapconsortium.org/

Genes (9):
ADGRL3 CARMN CCDC102B COL25A1 DLC1 HS6ST3 MAP1B PRR16 RGS5
